Organism: Caenorhabditis elegans
Source: WormBase phenotype annotations
Further genes annotated only to more specific terms: 805

Genes whose perturbation gives this phenotype (7):
- cnx-1 (Calnexin): (allele) WBPaper00026928
- gcp-2.2 (N-acetylated-alpha-linked acidic dipeptidase 2): (allele) WBPaper00066339
- gcp-2.3 (pseudo): (allele) WBPaper00066339
- riok-1 (Serine/threonine-protein kinase RIO1): (RNAi) WBPaper00054425
- vit-3 (Vitellogenin-3): (RNAi) WBPaper00053407
- vit-4 (Vitellogenin-4): (RNAi) WBPaper00053407
- vit-5 (Vitellogenin-5): (RNAi) WBPaper00053407

Phenotype: progeny variant
Any variation in the progression of the progeny of an animal at any time from its fertilization to adulthood compared to control.
Identifier: WBPhenotype:0000069
Parent terms: is a organism development variant
Child terms with annotated genes: sterile progeny (805)
